# buccal cavity

Organism: Caenorhabditis elegans
Source: WormBase anatomy annotations

cuticle-lined lumenal region surrounded by pharyngeal epithelium, situated at the anterior end of pharynx.

Genes expressed here (7):
- unc-71 (Disintegrin and metalloproteinase domain-containing protein unc-71): WBPaper00002626
- abu-14 (Activated in Blocked Unfolded protein response): WBPaper00045960
- ida-1 (Receptor-type tyrosine-protein phosphatase-like ida-1): WBPaper00013484
- egl-26 (Egg-laying defective protein 26): WBPaper00005103
- unc-59 (Septin): WBPaper00058988
- ZK899.2 (DUF7802 domain-containing protein): WBPaper00002319
- lap-1 (Leucine aminopeptidase 1): WBPaper00004658

Identifier: WBbt:0005255
Parent terms: is a extracellular component; part of alimentary system; part of stoma
